Organism: Homo sapiens
Source: Gene Ontology annotations
Aspect: molecular function
Evidence codes: IEA electronic annotation; ISS sequence or structural similarity

Genes annotated directly (2):
- PIK3R5 (phosphoinositide-3-kinase regulatory subunit 5): enables, ISS
- TRPM3 (transient receptor potential cation channel subfamily M member 3): enables, ISS

Genes annotated directly: enables, IEA (21):
- ADORA1 (adenosine A1 receptor)
- CETN1 (centrin 1)
- CETN2 (centrin 2)
- CETN3 (centrin 3)
- GNA11 (G protein subunit alpha 11)
- GNA12 (G protein subunit alpha 12)
- GNA13 (G protein subunit alpha 13)
- GNA14 (G protein subunit alpha 14)
- GNA15 (G protein subunit alpha 15)
- GNAI1 (G protein subunit alpha i1)
- GNAI2 (G protein subunit alpha i2)
- GNAI3 (G protein subunit alpha i3)
- GNAL (G protein subunit alpha L)
- GNAO1 (G protein subunit alpha o1)
- GNAQ (G protein subunit alpha q)
- GNAS (GNAS complex locus)
- GNAT1 (G protein subunit alpha transducin 1)
- GNAT2 (G protein subunit alpha transducin 2)
- GNAT3 (G protein subunit alpha transducin 3)
- GNAZ (G protein subunit alpha z)
- PLCB2 (phospholipase C beta 2)

GO term: G-protein beta/gamma-subunit complex binding
Binding to a complex of G-protein beta/gamma subunits.
Identifier: GO:0031683
Parent terms: is a protein-containing complex binding
